# childhood pilocytic astrocytoma

Organism: Caenorhabditis elegans
Source: Alliance of Genome Resources disease annotations
Evidence codes: IEA electronic annotation

A pilocytic astrocytoma that occurs during childhood.

Associated genes (1):
- mpk-1 (Mitogen-activated protein kinase mpk-1): marker via orthology, IEA based on MAPK1 (Hsa)

Identifier: DOID:6812
Synonyms: pediatric pilocytic astrocytoma
Parent terms: is a pilocytic astrocytoma
